epithelial system morphology variant
Caenorhabditis elegans, WormBase phenotype annotations

Variations in the form, composition or structure of the epithelial system that serves to protect the organism from the external environment compared to control.

Identifier: WBPhenotype:0000600
Parent terms: is a organ system morphology variant
Child terms with annotated genes: epithelial morphology variant (38); basal lamina morphology variant (1)

Genes whose perturbation gives this phenotype (1):
- hbl-1 (C2H2-type domain-containing protein;Hunchback-like protein): (RNAi) WBPaper00003392

Further genes annotated to more specific terms (38):
- arx-6 (putative actin-related protein 2/3 complex subunit 4)
- gex-3 (Membrane-associated protein gex-3)
- cuti-1 (Protein cuti-1)
- F56A11.6 (uncharacterized protein)
- pxf-1 (Rap guanine nucleotide exchange factor;Rap guanine nucleotide exchange factor 2)
- dlg-1 (Disks large homolog 1)
- wip-1 (WH2 domain-containing protein)
- arx-5 (putative actin-related protein 2/3 complex subunit 3)
- tat-1 (Phospholipid-transporting ATPase tat-1)
- ten-1 (EGF-like domain-containing protein;Teneurin-1;Tox-GHH domain-containing protein)
- Y71F9AL.6 (Protein PBN1)
- ceh-18 (Homeobox protein ceh-18;POU domain protein)
- dss-1 (putative 26S proteasome complex subunit dss-1)
- let-413 (PDZ domain-containing protein;Protein Scribble homolog let-413)
- pst-1 (Adenosine 3'-phospho 5'-phosphosulfate transporter 1)
- mrpl-45 (Large ribosomal subunit protein mL45)
- arx-7 (Actin-related protein 2/3 complex subunit 5)
- wsp-1 (CRIB domain-containing protein)
- tbx-8 (T-box transcription factor tbx-8)
- arx-4 (putative actin-related protein 2/3 complex subunit 2)
- pad-2 (GDP-fucose protein O-fucosyltransferase 2)
- rnt-1 (Runt-related transcription factor rnt-1)
- sand-1 (Vacuolar fusion protein MON1 homolog)
- sec-23 (Protein transport protein SEC23)
- mep-1 (MOG interacting and ectopic P-granules protein 1)
- C28A5.t2 (tRNA-Arg)
- ceh-43 (Homeobox domain-containing protein;Homeobox protein ceh-43)
- spon-1 (Spondin-1)
- gex-2 (Cytoplasmic FMR1-interacting protein homolog)
- glp-1 (glp-1/Notch intracellular domain)
- apr-1 (Adenomatous polyposis coli protein;Adenomatous polyposis coli protein-related protein 1)
- mup-4 (Transmembrane matrix receptor MUP-4)
- arx-2 (Actin-related protein 2)
- vab-3 (Paired box protein 6 homolog)
- lat-1 (Latrophilin-like protein 1)
- nhr-25 (Nuclear hormone receptor family member nhr-25)
- tbx-9 (T-box transcription factor tbx-9)
- nhr-23 (Nuclear hormone receptor family member nhr-23)
